Organism: Rattus norvegicus
Source: Rat Genome Database disease ontology annotations
Evidence codes: ISO sequence orthology

Genes annotated directly (2):
- Glmn (glomulin, FKBP associated protein): ISO from ClinVar
- Tek (TEK receptor tyrosine kinase): ISO from ClinVar PMID:25741868

Disease: Blue Rubber Bleb Nevus Syndrome
Identifier: DOID:9002428
Synonyms: Bean syndrome; Blue rubber bleb nevus
Parent terms: is a syndrome; is a Blue Nevus; is a Skin Neoplasms; is a Gastrointestinal Neoplasms
